Organism: Homo sapiens
Source: Enrichr library DepMap CRISPR GeneDependency CellLines 2023
Set type: genes whose CRISPR knockout reduces the fitness of a cancer cell line
Resource: https://depmap.org/

Genes (565):
EFR3A, PTBP1, ADAT3, HAPSTR1, HNRNPA2B1, CBLN4, EIF2AK4, LARS2, FOXO1, BCAN, MRPL3, LDLR, DPH6, SELENOI, RAD50, ZNF143, GPI, PRDM10, KMT5B, RPP25L, SLC16A1, ZNF486, PNISR, PMVK, NIPBL,
PNKP, ATAD3A, MRPL24, PPCDC, SRD5A3, TRNAU1AP, TEX44, RAB7A, MRPL44, CYC1, SETDB1, SCO2, MANF, ALAS1, HSD17B10, INTS15, LENG1, FPGS, HEMK2, RUNX1, EMC1, TPRKB, PET100, DCPS, DROSHA,
SMARCD1, ZEB2, POM121, NDUFAF4, UQCRQ, ZRANB2, COQ7, MRPL17, EED, TXNRD1, GOLT1B, HIGD2A, PTP4A2, CXXC1, CAD, SLC30A7, AJM1, PEX10, CPAMD8, TEN1, MLLT1, UBR5, ISCA1, PPIH, MTRF1L,
MRPL14, PHF12, ATIC, GFM1, ZBTB2, NARS2, GTPBP10, HMGXB3, IMPDH2, MOK, COA7, AMBRA1, TRMT10C, XRCC1, UTP14A, GART, BRD9, NDUFV2, ZNF644, MMGT1, CMTR2, PRCC, DPH1, NSMCE1, SLC19A1,
MORF4L1, NDUFAF7, MTFMT, RRAGA, KDM5C, NDUFC1, PRPF39, TADA2B, GET4, KRTAP5-3, TAF4, DLD, BTAF1, DLST, TAFAZZIN, COX6B1, RNF40, TSC2, TUFM, OR2T8, NDUFA6, ALAD, FBXO11, GCH1, GCLC,
ASB3, PARS2, HNRNPA1L2, MRPL20, VPS54, H3C4, RANBP1, TAF5L, RICTOR, DARS2, ZNF91, DPH2, ATP6V0A2, SDHA, TADA1, TAF6L, KIF14, ADSS2, BCS1L, NRAS, VPS29, KMT2D, VPS52, GCN1, PMM2,
LUC7L2, EBF1, NDUFS7, DNAJB6, FARS2, APBA2, QRICH1, RHBDF1, OR7G2, WDR20, YTHDF2, CPOX, CWC25, MYT1L, C9orf78, OR4K1, VEZT, RFK, NDUFB8, CARS2, SHOC2, WDR48, RCC1L, SYNCRIP, DOT1L,
NSRP1, FLCN, MTERF4, UAP1, CDIN1, LIG1, ACAD9, UMPS, DYRK1A, CD2BP2, EMSY, PPY, PET117, COX11, ZNF730, ELOF1, FAR1, KPNA2, MRM2, SAMD4B, ACSL4, ATP5PO, KHDC4, PAX5, CEP152,
MED16, NUBPL, C1QBP, MTERF3, GON4L, OXSM, DHX29, CTDSPL2, SMARCA4, IGLL1, AKR1B15, MEN1, OR2A14, VPS16, CMIP, FANCL, SSBP1, MXRA7, TRIM28, FH, PRKACA, EARS2, SLC31A1, CEP85, DDX39A,
MAPKAPK5, RHOH, MYBL2, NDUFB4, AIFM1, WARS2, OR10A4, NDUFA9, PEX13, SLC25A26, GOLGA8N, SUZ12, SDHAF2, NDUFS1, KRTAP10-9, RAB6A, SMS, MRPL51, MRPS17, INTS10, PTTG1, BRIP1, UBE2T, NDUFA2, PRORP,
KMT2B, KRTAP5-1, OTUB1, NAMPT, SHE, MED25, COA6, NDUFS2, CTC1, UGP2, AURKAIP1, FAM50A, VCPIP1, PDXK, FANCI, RAB10, COA5, NDUFA8, SEPHS1, EIF5B, ENO1, MRPS6, MDM2, FEM1A, DICER1,
PGP, MRPS7, SEPSECS, ST6GAL2, NMNAT1, CCND3, DHODH, OGA, WASHC3, MRPS25, LDB1, OTUD5, SKIC2, MRPL22, NDUFAF3, PFAS, CDC25A, STN1, LAGE3, COXFA4, UBE3A, BRPF1, COX5B, GRSF1, USP32,
WDR59, EEFSEC, H2BC3, METTL1, COQ5, HEXIM1, FOXRED1, WDR4, MAF1, MPHOSPH6, SEPHS2, CD81, MRPL52, CERS2, SETD1B, SPCS1, GTPBP8, MRPL48, AKT2, SUPT7L, MRPL58, EZH2, PI4KB, MED24, C1D,
VMA21, COX16, MBTPS2, ARID1A, NDUFV1, UROS, MDM4, SH2D2A, TWNK, MAPK14, HNRNPA1, UQCC1, RBM27, ARHGEF5, SLC2A1, MRPL54, IPPK, TAF13, WIZ, FAF2, VPS26A, EDC4, TKT, TMX2, TPK1,
OR10C1, MED10, MEAF6, CCNC, PTP4A1, CDK6, PDK2, KDM8, LIAS, RFWD3, THOC6, DRAP1, MED7, VPS39, ERG, MIOS, PQBP1, TFAP4, ZNF479, MICU1, NXT1, TRMT61A, MED13L, FDX1, SINHCAF,
OR2V1, POLG, MRPL12, ELF2, COG4, SLC7A1, MRPL50, STRIP1, SLIRP, IWS1, TCEAL9, DOLK, FANCD2, DERL2, SLC5A3, CAB39, TRMT6, PEDS1, VPS53, ZMYND8, COX14, MGAT1, GOT2, MARCHF5, COX6C,
MRPS33, TEDC1, ZC3H4, DNAJA1, PGLS, MRPL47, MED15, PPA2, UBE2G2, ARID4B, MRPS27, CUL2, PCYT2, MALL, PACS1, CEPT1, VEZF1, IRF4, TIMM8A, COA3, GIGYF2, RBM12, CMC1, RTTN, TSPYL5,
NDUFA10, HDAC8, EIF4E2, SSH1, ATAD5, CBX3, HEATR6, PCDHB2, MIX23, TNNT2, ATP1B3, PPCS, MRPS18B, ATP5MJ, PRKRIP1, SLC25A38, DEPDC5, PDZD4, MTHFD1, RSRC2, SUPT20H, DNAJC19, LAMTOR1, RHOA, ATF7IP,
OR4C46, SLC25A19, PRAMEF18, LEO1, CDS2, SYK, POLE3, SSX5, MRPS26, NDUFB5, PIK3CD, ORC3, CD79A, MED19, HIF1AN, SLC4A7, UQCR10, NSMCE2, ELAVL1, HK2, BTBD9, VPS45, SEL1L, MRPL18, NUP37,
PDSS1, PALB2, SLC22A17, MAPKAP1, KATNB1, EIF5AL1, SSBP3, LSM12, INTS14, ID3, DCP2, NACA2, CEP55, BRD2, ATP5ME, CDCA3, PEX14, EP300, GLRX5, AHCYL1, MTG1, SDHB, NGRN, PTCD1, S100A11,
DHX35, KCTD5, MBNL1, TADA3, DNLZ, HBS1L, MRPL13, CTRB2, AARS2, ZNF98, USP34, MRE11, MAD1L1, TEFM, MRPL23, NDUFA1, MRPS15, CHD8, RARS2, SLC20A1, NAT16, ERCC4, ARHGAP45, NSUN4, ARHGAP11A,
DCAF15, TUBE1, DENND4A, C18ORF21, METTL17, MYB, GCSH, ERAL1, MICOS10, QRSL1, TLE4, TRUB2, HCCS, POTEF, PEX6, APC, MRPL2, TUBD1, EHMT2, NPRL2, CTBP2, NASP, KAT2A, TOMM70, STMP1,
NFE2L3, CBFB, UQCRB, BEND3, ARID2, CREBBP, CD19, FLI1, SLC25A5, XRCC2, SPG21, RPUSD4, IRF2BP2, FASTKD5, POT1

Gene set: NALM-6
